microRNA set: negative regulation of interleukin-17 production (GO:0032700)
Species: Homo sapiens
Database: miEAA, GO Annotations mature

microRNAs (8):
hsa-let-7f-5p, hsa-miR-135a-3p, hsa-miR-136-5p, hsa-miR-146b-5p, hsa-miR-181c-5p, hsa-miR-20a-5p, hsa-miR-26a-5p, hsa-miR-383-5p
